GO term: D-aminoacyl-tRNA deacylase activity
Species: Mus musculus
Database: Gene Ontology annotations
Description: Catalysis of the reaction: a D-aminoacyl-tRNA + H2O = a D-alpha-amino acid + a tRNA + H+.  Removal of a D-amino acid from a charged tRNA.
Identifier: GO:0051499
Parent terms: is a aminoacyl-tRNA deacylase activity
Child terms with annotated genes: D-tyrosyl-tRNA(Tyr) deacylase activity (2)
Aspect: molecular function
Evidence codes: EXP inferred from experiment; IEA electronic annotation; ISO sequence orthology; ISS sequence or structural similarity

Genes annotated directly (2):
- Dtd1 (D-tyrosyl-tRNA deacylase 1): enables, IEA; ISS
- Dtd2 (D-tyrosyl-tRNA deacylase 2): enables, EXP PMID:29410408; IEA; ISO
